Organism: Mus musculus
Source: miEAA, NPInter mature

microRNAs (35):
mmu-miR-130a-3p, mmu-miR-130b-3p, mmu-miR-151-3p, mmu-miR-154-3p, mmu-miR-186-3p, mmu-miR-1970, mmu-miR-19a-3p, mmu-miR-19b-3p, mmu-miR-202-3p, mmu-miR-208a-3p, mmu-miR-208b-3p, mmu-miR-218-2-3p, mmu-miR-301a-3p, mmu-miR-301b-3p, mmu-miR-302c-3p, mmu-miR-30a-3p, mmu-miR-30e-3p, mmu-miR-344d-3p, mmu-miR-344e-3p, mmu-miR-3470a, mmu-miR-350-3p, mmu-miR-377-3p, mmu-miR-384-3p, mmu-miR-410-3p, mmu-miR-465b-3p,
mmu-miR-465c-3p, mmu-miR-499-5p, mmu-miR-669n, mmu-miR-670-3p, mmu-miR-684, mmu-miR-692, mmu-miR-7002-3p, mmu-miR-721, mmu-miR-802-5p, mmu-miR-877-3p

microRNA set: Actn1
